Organism: Sus scrofa
Source: miEAA, miRBase Conserved miRNAs 5 organisms mature

microRNAs (226):
ssc-let-7a, ssc-let-7c, ssc-let-7d-3p, ssc-let-7d-5p, ssc-let-7e, ssc-let-7f-3p, ssc-let-7f-5p, ssc-let-7g, ssc-let-7i-3p, ssc-miR-1, ssc-miR-100, ssc-miR-101, ssc-miR-103, ssc-miR-105-1, ssc-miR-106a, ssc-miR-107, ssc-miR-10a-5p, ssc-miR-10b, ssc-miR-1249, ssc-miR-124a, ssc-miR-125a, ssc-miR-125b, ssc-miR-126-3p, ssc-miR-126-5p, ssc-miR-127,
ssc-miR-1277, ssc-miR-128, ssc-miR-1296-5p, ssc-miR-129a-3p, ssc-miR-129a-5p, ssc-miR-129b, ssc-miR-1306-3p, ssc-miR-1306-5p, ssc-miR-1307, ssc-miR-130a, ssc-miR-130b-3p, ssc-miR-130b-5p, ssc-miR-132, ssc-miR-133a-3p, ssc-miR-133a-5p, ssc-miR-135, ssc-miR-136-3p, ssc-miR-136-5p, ssc-miR-137, ssc-miR-138, ssc-miR-139-3p, ssc-miR-139-5p, ssc-miR-140-3p, ssc-miR-142-3p, ssc-miR-142-5p,
ssc-miR-143-3p, ssc-miR-143-5p, ssc-miR-145-3p, ssc-miR-145-5p, ssc-miR-146a-5p, ssc-miR-148a-3p, ssc-miR-148a-5p, ssc-miR-148b-3p, ssc-miR-149, ssc-miR-150, ssc-miR-151-5p, ssc-miR-152, ssc-miR-153, ssc-miR-15a, ssc-miR-15b, ssc-miR-16, ssc-miR-17-3p, ssc-miR-17-5p, ssc-miR-181b, ssc-miR-181c, ssc-miR-181d-5p, ssc-miR-182, ssc-miR-183, ssc-miR-1839-5p, ssc-miR-184,
ssc-miR-185, ssc-miR-186-3p, ssc-miR-186-5p, ssc-miR-187, ssc-miR-18a, ssc-miR-18b, ssc-miR-190b, ssc-miR-191, ssc-miR-192, ssc-miR-193a-3p, ssc-miR-193a-5p, ssc-miR-194a-5p, ssc-miR-195, ssc-miR-196a, ssc-miR-196b-5p, ssc-miR-199a-3p, ssc-miR-199a-5p, ssc-miR-19a, ssc-miR-19b, ssc-miR-200b, ssc-miR-202-5p, ssc-miR-204, ssc-miR-205, ssc-miR-208b, ssc-miR-20a-3p,
ssc-miR-20a-5p, ssc-miR-21-5p, ssc-miR-210, ssc-miR-212, ssc-miR-214-3p, ssc-miR-214-5p, ssc-miR-215, ssc-miR-216, ssc-miR-217, ssc-miR-218, ssc-miR-218-5p, ssc-miR-218b, ssc-miR-219a, ssc-miR-22-3p, ssc-miR-22-5p, ssc-miR-221-3p, ssc-miR-221-5p, ssc-miR-222, ssc-miR-223, ssc-miR-224, ssc-miR-23a, ssc-miR-23b, ssc-miR-24-2-5p, ssc-miR-24-3p, ssc-miR-26a,
ssc-miR-26b-5p, ssc-miR-27a, ssc-miR-27b-3p, ssc-miR-27b-5p, ssc-miR-28-3p, ssc-miR-28-5p, ssc-miR-29a-5p, ssc-miR-29b, ssc-miR-29c, ssc-miR-30a-3p, ssc-miR-30a-5p, ssc-miR-30b-5p, ssc-miR-30c-3p, ssc-miR-30c-5p, ssc-miR-30d, ssc-miR-30e-3p, ssc-miR-30e-5p, ssc-miR-31, ssc-miR-32, ssc-miR-324, ssc-miR-326, ssc-miR-328, ssc-miR-330, ssc-miR-331-3p, ssc-miR-335,
ssc-miR-338, ssc-miR-33b-5p, ssc-miR-340, ssc-miR-34a, ssc-miR-34c, ssc-miR-361-3p, ssc-miR-361-5p, ssc-miR-363, ssc-miR-365-3p, ssc-miR-365-5p, ssc-miR-369, ssc-miR-370, ssc-miR-374a-5p, ssc-miR-374b-5p, ssc-miR-375, ssc-miR-376a-3p, ssc-miR-376c, ssc-miR-378, ssc-miR-383, ssc-miR-421-3p, ssc-miR-423-3p, ssc-miR-423-5p, ssc-miR-424-3p, ssc-miR-424-5p, ssc-miR-425-5p,
ssc-miR-429, ssc-miR-450a, ssc-miR-450b-5p, ssc-miR-451, ssc-miR-452, ssc-miR-454, ssc-miR-455-3p, ssc-miR-455-5p, ssc-miR-486, ssc-miR-487b, ssc-miR-490, ssc-miR-490-3p, ssc-miR-491, ssc-miR-493-3p, ssc-miR-493-5p, ssc-miR-497, ssc-miR-499-3p, ssc-miR-499-5p, ssc-miR-500-5p, ssc-miR-503, ssc-miR-532-3p, ssc-miR-532-5p, ssc-miR-542-3p, ssc-miR-574-3p, ssc-miR-615,
ssc-miR-628-5p, ssc-miR-6529, ssc-miR-660, ssc-miR-671-3p, ssc-miR-671-5p, ssc-miR-676-3p, ssc-miR-7-3p, ssc-miR-7-5p, ssc-miR-708-3p, ssc-miR-708-5p, ssc-miR-744, ssc-miR-802, ssc-miR-874, ssc-miR-885-5p, ssc-miR-9, ssc-miR-9-1, ssc-miR-9-2, ssc-miR-92a, ssc-miR-92b-3p, ssc-miR-92b-5p, ssc-miR-935, ssc-miR-95, ssc-miR-96-5p, ssc-miR-98, ssc-miR-99a-5p,
ssc-miR-99b

microRNA set: Conserved in at least 5 species
